Albuminuria MP:0002871
Mus musculus, Enrichr library MGI Mammalian Phenotype Level 4 2024

Set type: genes associated with a phenotype
Resource: http://www.informatics.jax.org/

Genes (57):
Ace, Stk39, Pdss2, Col4a4, Mas1, Col4a3, INS, Ifng, Whamm, Fas, Glis2, Lgmn, Gne, Alms1, Galnt11, Lepr, Scarb2, Grm1, C1galt1, Myh9, Gas6, Lyn, Esr1, Adipoq, Col4a5,
Crim1, Clic5, Bsg, Lamb2, Nos3, Nphs1, Smarcal1, Col4a1, THUMPD3-AS1, Itsn2, Hpse2, B4galt1, Rhpn1, Cfh, Ccdc198, Lat, Nphs2, Hprt1, Cd2ap, Gprc5a, Mir204, Magi2, Cd55, Tnfaip2, Asb4,
Tns2, Comt, Cxcr3, Pdgfb, Lep, Myo9a, Actn4
